Organism: Drosophila melanogaster
Source: Alliance of Genome Resources disease annotations
Evidence codes: IEA electronic annotation

Associated genes (28):
- mfas (midline fasciclin): marker via orthology, IEA based on POSTN (Hsa)
- Decay (Death executioner caspase related to Apopain/Yama): marker via orthology, IEA based on Casp3 (Rno)
- Nos (Nitric oxide synthase): marker via orthology, IEA based on Nos2 (Rno)
- Acer (Angiotensin-converting enzyme-related): implicated via orthology, IEA based on Ace (Rno)
- Spn28Dc (Serpin 28Dc): implicated via orthology, IEA based on Serpine1 (Rno)
- if (inflated): implicated via orthology, IEA based on ITGAV (Hsa)
- Timp (Tissue inhibitor of metalloproteases): marker via orthology, IEA based on Timp4 (Rno)
- CG10621 (uncharacterized protein): implicated via orthology, IEA based on MTR (Hsa)
- CG7560 (uncharacterized protein): implicated via orthology, IEA based on MTHFR (Hsa)
- zip (zipper): marker via orthology, IEA based on MYH11 (Hsa)
- bsk (basket): implicated via orthology, IEA based on MAPK8 (Hsa)
- CG14694 (uncharacterized protein): implicated via orthology, IEA based on SLC19A1 (Hsa)
- Drice (Death related ICE-like caspase): marker via orthology, IEA based on Casp3 (Rno)
- Ance (Angiotensin converting enzyme): implicated via orthology, IEA based on Ace (Rno)
- Dcp-1 (Death caspase-1): marker via orthology, IEA based on Casp3 (Rno)
- CG6574 (uncharacterized protein): implicated via orthology, IEA based on SLC19A1 (Hsa)
- raskol (raskol): implicated via orthology, IEA based on DAB2IP (Hsa)
- E(z) (Enhancer of zeste): marker via orthology, IEA based on EZH2 (Hsa)
- Bhmt (Betaine-homocysteine S-methyltransferase): implicated via orthology, IEA based on MTR (Hsa)
- Ahcy (Adenosylhomocysteinase): implicated via orthology, IEA based on AHCY (Hsa)
- CG14882 (uncharacterized protein): implicated via orthology, IEA based on MTRR (Hsa)
- Ts (Thymidylate synthase): implicated via orthology, IEA based on TYMS (Hsa)
- Mmp2 (Matrix metalloproteinase 2): marker via orthology, IEA based on MMP14 (Hsa), Mmp14 (Rno)
- CG17036 (uncharacterized protein): implicated via orthology, IEA based on SLC19A1 (Hsa)
- Sod2 (Superoxide dismutase 2 (Mn)): marker via orthology, IEA based on Sod2 (Rno)
- EcR (Ecdysone receptor): marker via orthology, IEA based on NR1H3 (Hsa)
- Ho (Heme oxygenase): implicated via orthology, IEA based on HMOX1 (Hsa)
- pug (pugilist): implicated via orthology, IEA based on MTHFD1 (Hsa)

Disease: abdominal aortic aneurysm
An aortic aneurysm that is located in the abdominal aorta.
Identifier: DOID:7693
Synonyms: AAA
Parent terms: is a aortic aneurysm
